Apocrine Metaplasia
Homo sapiens, Harmonizome dataset DisGeNET Gene-Disease Associations

Link: https://www.disgenet.org/browser/0/1/0/C0334036
Set type: disease
Association: gene-disease associations curated from genetic association studies
Measurement: genetic association by data aggregation from genome-wide association and other genetic association studies

Genes (7):
ENTPD5, AR, PIP, CLDN4, CLDN1, IGF1, CCND1
